Organism: Xenopus tropicalis
Source: Gene Ontology annotations
Aspect: biological process
Evidence codes: IBA biological aspect of ancestor; IEA electronic annotation; ISS sequence or structural similarity

Genes annotated directly (4):
- smad1 (SMAD family member 1): acts upstream of or within, ISS
- smad2 (SMAD family member 2): acts upstream of or within, IEA
- tbpl2 (TATA-box binding protein like 2): acts upstream of or within, IEA
- tbx6 (T-box 6): acts upstream of or within, ISS

Genes annotated directly: involved in, IBA (6):
cdx1 cdx2 cdx4 meis1 meis2 ripply2.2

Further genes annotated to more specific terms (12):
mesp2, mespa, mespb, pld6, pum1, rlim, tdrd1, tdrd5, tdrd6, tdrd7, tdrkh, zic3

GO term: embryonic pattern specification
The process that results in the patterns of cell differentiation that will arise in an embryo.
Identifier: GO:0009880
Parent terms: is a pattern specification process; part of embryo development
Child terms with annotated genes: embryonic axis specification (12); blastoderm segmentation (7)
